NONHSAG048263
Homo sapiens, miEAA, NPInter mature

microRNAs (2):
- hsa-miR-205-5p
- hsa-miR-199b-5p
